Organism: Escherichia coli K-12 MG1655
Source: iModulonDB, dataset precise1k
Method: independent component analysis of an RNA expression compendium
Expression variance explained: 0.17%

Member genes:
- ygfF (b2902): putative NAD(P)-binding oxidoreductase with NAD(P)-binding Rossmann-fold domain [Lipid transport and metabolism]
- gcvP (b2903): glycine decarboxylase [Amino acid transport and metabolism]
- gcvH (b2904): glycine cleavage system H protein [Amino acid transport and metabolism]
- gcvT (b2905): aminomethyltransferase [Amino acid transport and metabolism]
- livJ (b3460): branched chain amino acid/phenylalanine ABC transporter periplasmic binding protein [Amino acid transport and metabolism]

iModulon: Glycine iModulon
Regulator: PurR and Fnr and ppGpp and Crp and Lrp and GcvA
Function: Glycine cleavage system
Category: Uncharacterized
Overlap with the known regulon: precision 60%, recall 100%
